TCP11L2 (Homo sapiens): relations recorded in curated interaction databases

TCP11L2 interacts with ACTA2 (IntAct/BioGRID) [PMID 28514442, 33961781]; APP (BioGRID) [PMID 21832049]; BAG6 (IntAct) [PMID 32814053]; BTRC (BioGRID) [PMID 25900982]; CASS4 (IntAct) [PMID 31413325]; CLTA (BioGRID) [PMID 35271311]; CXXC1 (IntAct/BioGRID) [PMID 32296183]; DDX39A (BioGRID) [PMID 32393512]; HGS (IntAct/BioGRID) [PMID 32296183]; KLF11 (IntAct) [PMID 32814053]; LMO7 (BioGRID) [PMID 33961781]; NEK4 (IntAct/BioGRID) [PMID 25798074]; TTC5 (IntAct/BioGRID) [PMID 28514442]; TUBA1A (IntAct/BioGRID) [PMID 27291054, 28514442, 29568061, 33961781]; TUBA1B (IntAct/BioGRID) [PMID 28514442, 33961781, 35271311]; TUBA1C (IntAct/BioGRID) [PMID 26496610, 28514442, 33961781]; TUBA3C (IntAct/BioGRID) [PMID 26186194, 28514442, 33961781]; TUBA3D (IntAct) [PMID 28514442]; TUBA3E (IntAct/BioGRID) [PMID 26186194, 28514442, 33961781]; TUBA4A (IntAct/BioGRID) [PMID 28514442, 32296183, 33961781]; TUBA8 (IntAct/BioGRID) [PMID 32296183]; TUBAL3 (BioGRID) [PMID 33961781]; TUBB3 (IntAct) [PMID 27291054]; TUBB4B (BioGRID) [PMID 35271311]; VIRMA (BioGRID) [PMID 29507755].